Organism: Schizosaccharomyces pombe
Source: PomBase single-locus phenotype annotations

Genes whose perturbation gives this phenotype (1):
- alp14 (microtubule polymerase alp14): alp14-1270 (unknown, Not assayed or wild type, microscopy) PMID:11432827

Further genes annotated to more specific terms (61):
- acr1 (RNA polymerase I upstream activation factor complex subunit Acr1)
- alp7 (kinetochore-associated protein Alp7)
- ase1 (antiparallel microtubule cross-linking factor Ase1)
- asp1 (inositol hexakisphosphate kinase/inositol pyrophosphate synthase)
- atb2 (tubulin alpha 2)
- bir1 (survivin Bir1)
- cbf11 (DNA-binding transcription factor, CBF1/Su(H)/LAG-1 family Cbf11)
- cdc20 (DNA polymerase epsilon catalytic subunit Cdc20)
- cdc48 (AAA family ATPase CDC48)
- clp1 (Cdc14 family protein phosphatase Clp1)
- csi2 (protein Csi2)
- cut11 (spindle pole body docking protein Cut11)
- cut12 (protein Cut12)
- cut7 (kinesin-5 family plus-end directed microtubule motor, bimC subfamily Cut7)
- dad2 (DASH complex subunit Dad2)
- dam1 (DASH complex subunit Dam1)
- dcn1 (neddylation protein Dcn1)
- dis1 (TOG/XMAP215 microtubule plus end tracking polymerase Dis1)
- dis3 (3'-5' exoribonuclease subunit Dis3)
- dsk2 (ubiquitin domain-containing protein Dsk2)
- fbh1 (DNA helicase I, ubiquitin ligase F-box adaptor Fbh1)
- gtb1 (gamma-tubulin)
- imp1 (importin alpha family nuclear import signal receptor adaptor Imp1)
- int6 (translation initiation factor)
- klp2 (kinesin-14 family minus-end directed microtubule motor Klp2)
- klp5 (kinesin-8 family plus-end directed microtubule motor Klp5)
- klp6 (kinesin-8 family plus-end directed microtubule motor Klp6)
- klp8 (kinesin-like protein Klp8)
- klp9 (kinesin-6 family microtubule motor protein Klp9)
- kms2 (protein Kms2)
- mad2
- mal2 (kinetochore protein mal2)
- mal3 (microtubule-binding protein Mal3)
- mis12 (MIS12/MIND complex Mis12)
- mis4 (adherin Mis4)
- mis6 (centromere connector protein mis6)
- moe1 (translation initiation factor eIF3d)
- msd1 (microtubule-anchoring factor Msd1)
- mto1 (gamma tubulin complex linker Mto1)
- mzt1
- nuc2 (anaphase-promoting complex TPR lobe subcomplex subunit Apc3)
- pcp1 (gamma tubulin complex linker, pericentrin/kendrin Pcp1)
- peg1 (CLASP family microtubule-associated protein)
- pim1 (RCC1 family Ran GEF)
- pkl1 (kinesin-14 family minus-end directed microtubule motor Pkl1)
- ppa2 (serine/threonine protein phosphatase PP2A catalytic subunit Ppa2)
- ptp4 (phosphatidate cytidylyltransferase Ptp4)
- raf1 (CLRC ubiquitin ligase complex WD repeat subunit Raf1/Dos1)
- raf2 (CLRC ubiquitin ligase complex subunit Raf2)
- rng2 (IQ motif containing GTPase activating protein)
- sad1 (protein Sad1)
- scn1 (tRNA-Ala)
- shk1 (PAK-like kinase Shk1)
- sim3 (CENP-A chaperone, NASP family, Sim3)
- sim4 (kinetochore protein sim4)
- skb15 (p21-activated protein kinase inhibitor Skb15)
- skp1 (SCF ubiquitin ligase complex subunit Skp1)
- spc7 (outer kinetochore KNL network protein, KNL-1 family member, blinkin, Spc7)
- swi6 (heterochromatin (HP1) family chromodomain protein Swi6)
- ubp16 (ubiquitin hydrolase Ubp16)
- wee1 (protein kinase Wee1)

Phenotype: abnormal bipolar mitotic spindle
A physical cellular phenotype in which the mitotic spindle has two poles but is otherwise structurally abnormal.
Identifier: FYPO:0001574
Parent terms: is a abnormal mitotic spindle
Child terms with annotated genes: short bipolar mitotic spindle (22); long mitotic spindle (33); bent mitotic spindle (15); thin mitotic spindle midzone (4); curved mitotic spindle during anaphase B (3); bipolar mitotic spindle with decreased, irregular thickness (1); thick mitotic spindle during mitotic metaphase (2); unbundled spindle during mitotic prophase (1); abnormal interpolar microtubule length distribution during anaphase B (1)
